GO term: lactate transport
Species: Xenopus laevis
Database: Gene Ontology annotations
Description: The directed movement of lactate into, out of or within a cell, or between cells, by means of some agent such as a transporter or pore. Lactate is 2-hydroxypropanoate, CH3-CHOH-COOH; L(+)-lactate is formed by anaerobic glycolysis in animal tissues, and DL-lactate is found in sour milk, molasses and certain fruit juices.
Identifier: GO:0015727
Parent terms: is a monocarboxylic acid transport; is a organic hydroxy compound transport
Aspect: biological process
Evidence codes: ISS sequence or structural similarity

Genes annotated directly (1):
- slc5a8.L (solute carrier family 5 member 8, gene 1 L homeolog): acts upstream of or within, ISS
